Organism: Homo sapiens
Source: Alliance of Genome Resources disease annotations
Evidence codes: IAGP association of genotype and phenotype

Associated genes (1):
- BET1 (Bet1 golgi vesicular membrane trafficking protein): implicated, IAGP

Disease: congenital muscular dystrophy with rapid progression
A congenital muscular dystrophy characterized by hypotonia and poor feeding apparent in infancy, delayed motor development with poor head control and inability to sit or walk, progressive weakness and lethargy, and respiratory insufficiency that has material basis in homozygous or compound heterozygous mutation in the BET1 gene on chromosome 7q21.
Identifier: DOID:0061202
Synonyms: MDRP
Parent terms: is a congenital muscular dystrophy; is a autosomal recessive disease
